obsolete kynurenine metabolic process
Xenopus tropicalis, Gene Ontology annotations

OBSOLETE. The chemical reactions and pathways involving kynurenine, the amino acid 3-(2-aminobenzoyl)-alanine.

Identifier: GO:0070189
Synonyms: kynurenine metabolism
Aspect: biological process
Evidence codes: IBA biological aspect of ancestor; IEA electronic annotation

Genes annotated directly (3):
- kyat3 (kynurenine aminotransferase 3): acts upstream of or within, IEA
- kyat1 (kynurenine aminotransferase 1): acts upstream of or within, IEA | involved in, IBA
- kmo (kynurenine 3-monooxygenase (kynurenine 3-hydroxylase)): involved in, IBA
